replicative senescence
Candida albicans SC5314, Gene Ontology annotations

The process by which normal somatic cells reach an irreversible stage of cell cycle arrest following multiple rounds of replication; this end stage is associated with marked changes in gene expression and function. This is a natural barrier to unlimited proliferation of somatic cells, and is believed to be contolled by telomere shortening.

Identifier: GO:0090399
Parent terms: is a cell cycle process
Aspect: biological process
Evidence codes: IMP mutant phenotype

Genes annotated directly (1):
- SGS1 (ATP-dependent DNA helicase): acts upstream of or within, IMP PMID:18691183
